secretory vesicle
Sus scrofa, Gene Ontology annotations

A cytoplasmic, membrane bound vesicle that is capable of fusing to the plasma membrane to release its contents into the extracellular space.

Identifier: GO:0099503
Parent terms: is a cytoplasmic vesicle
Child terms with annotated genes: secretory granule (258); exocytic vesicle (144)
Aspect: cellular component
Further genes annotated only to more specific terms: 378
Evidence codes: IBA biological aspect of ancestor; IEA electronic annotation

Genes annotated directly (2):
- BAIAP3 (BAI1 associated protein 3): is active in, IBA
- RAB10 (RAB10, member RAS oncogene family): is active in, IBA

Genes annotated directly: located in, IEA (7):
- BICD1 (BICD cargo adaptor 1)
- SYT7 (synaptotagmin 7)
- STX7 (syntaxin 7)
- APLP2 (amyloid beta precursor like protein 2)
- RAB3D (RAB3D, member RAS oncogene family)
- NCSTN (nicastrin)
- APP (amyloid beta precursor protein)
